Organism: Schizosaccharomyces pombe
Source: Gene Ontology annotations
Aspect: molecular function
Evidence codes: EXP inferred from experiment

Genes annotated directly (1):
- php2 (CCAAT-binding factor complex subunit Php2): enables, EXP PMID:28934464

GO term: promoter-enhancer loop anchoring activity
Bridging together two cis-regulatory elements, colloquially referred to as promoters and/or enhancers, holding two loop anchors together to maintain a chromatin loop.
Identifier: GO:0140585
Synonyms: enhancer-promoter loop anchoring activity
Parent terms: is a chromatin loop anchoring activity
